Compound: MYRICETIN
Species: Homo sapiens
Database: DGIdb

Targets (40):
- ALDH1A1 (aldehyde dehydrogenase 1 family member A1): DTC
- ALOX15 (arachidonate 15-lipoxygenase): DTC
- ALPG (alkaline phosphatase, germ cell): DTC
- ALPL (alkaline phosphatase, biomineralization associated): DTC
- APEX1 (apurinic/apyrimidinic endodeoxyribonuclease 1): DTC
- APOBEC3A (apolipoprotein B mRNA editing enzyme catalytic subunit 3A): DTC
- APOBEC3G (apolipoprotein B mRNA editing enzyme catalytic subunit 3G): DTC
- BAZ2B (bromodomain adjacent to zinc finger domain 2B): DTC
- BLM (BLM RecQ like helicase): DTC
- CASP6 (caspase 6): DTC
- CASP7 (caspase 7): DTC
- CBX1 (chromobox 1): DTC
- CYP1A2 (cytochrome P450 family 1 subfamily A member 2): DTC
- CYP2C19 (cytochrome P450 family 2 subfamily C member 19): DTC
- CYP2C9 (cytochrome P450 family 2 subfamily C member 9): DTC
- EHMT2 (euchromatic histone lysine methyltransferase 2): DTC
- FEN1 (flap structure-specific endonuclease 1): DTC
- FGF22 (fibroblast growth factor 22): DTC
- GLS (glutaminase): DTC
- GPR35 (G protein-coupled receptor 35): DTC
- HPGD (15-hydroxyprostaglandin dehydrogenase): DTC
- HSD17B10 (hydroxysteroid 17-beta dehydrogenase 10): DTC
- KDM4A (lysine demethylase 4A): DTC
- KDM4E (lysine demethylase 4E): DTC
- L3MBTL1 (L3MBTL histone methyl-lysine binding protein 1): DTC
- MAPT (microtubule associated protein tau): DTC
- MPHOSPH8 (M-phase phosphoprotein 8): DTC
- PIK3CA (phosphatidylinositol-4,5-bisphosphate 3-kinase catalytic subunit alpha): DTC
- PLK1 (polo like kinase 1): DTC
- POLB (DNA polymerase beta): DTC
- POLH (DNA polymerase eta): DTC
- POLI (DNA polymerase iota): DTC
- POLK (DNA polymerase kappa): DTC
- RAPGEF3 (Rap guanine nucleotide exchange factor 3): DTC
- RAPGEF4 (Rap guanine nucleotide exchange factor 4): DTC
- RECQL (RecQ like helicase): DTC
- THPO (thrombopoietin): DTC
- TOP1 (DNA topoisomerase I): DTC
- TOP2A (DNA topoisomerase II alpha): DTC
- WRN (WRN RecQ like helicase): DTC
